GHRH
Homo sapiens, Harmonizome dataset Guide to Pharmacology Protein Ligands of Receptors

growth hormone releasing hormone. The protein encoded by this gene belongs to the glucagon family and is a preproprotein that is produced in the hypothalamus. The preproprotein is cleaved to form a 44 aa factor, also called somatocrinin, that acts to stimulate growth hormone release from the pituitary. Variant receptors for somatocrinin have been found in several types of tumors, and antagonists of these receptors can inhibit the growth of the tumors. Defects in this gene are a cause of dwarfism, while hypersecretion of the encoded protein is a cause of gigantism. [provided by RefSeq, Jul 2008] (NCBI Entrez Gene Database, 2691)

Link: http://www.guidetopharmacology.org/GRAC/LigandDisplayForward?ligandId=2691
Set type: ligand (protein)
Association: receptor-ligand (protein) associations by expert curation
Measurement: association by literature curation

Genes (1):
VIPR1
